Diamond-Blackfan anemia 9
Homo sapiens, Alliance of Genome Resources disease annotations

A Diamond-Blackfan anemia that has material basis in heterozygous mutation in the RPS10 gene on chromosome 6p21.31.

Identifier: DOID:0111884
Synonyms: DBA9; RPS10-related Diamond-Blackfan anemia
Parent terms: is a autosomal dominant disease; is a Diamond-Blackfan anemia
Evidence codes: IAGP association of genotype and phenotype

Associated genes (1):
- RPS10 (ribosomal protein S10): implicated, IAGP
